Therapeutic Target Database, clinical trial target

Drugs by highest clinical status
Phase 1/2: CAR-T cells targeting EphA2 (car-t-cell-therapy); BT5528
Phase 1: DS-8895; MEDI-547
Preclinical: MEDI-543
Investigative: PMID21561767C8h (inhibitor); PMID19788238C66 (inhibitor); AMP-PNP (inhibitor); PMID23489211C20 (inhibitor)

Function: The signaling pathway downstream of the receptor is referred to as forward signaling while the signaling pathway downstream of the ephrin ligand is referred to as reverse signaling. Activated by the ligand ephrin-A1/EFNA1 regulates migration, integrin-mediated adhesion, proliferation and differentiation of cells. Regulates cell adhesion and differentiation through DSG1/desmoglein-1 and inhibition of the ERK1/ERK2 (MAPK3/MAPK1, respectively) signaling pathway. May also participate in UV radiation-induced apoptosis and have a ligand-independent stimulatory effect on chemotactic cell migration. During development, may function in distinctive aspects of pattern formation and subsequently in development of several fetal tissues. Involved for instance in angiogenesis, in early hindbrain development and epithelial proliferation and branching morphogenesis during mammary gland development. Engaged by the ligand ephrin-A5/EFNA5 may regulate lens fiber cells shape and interactions and be important for lens transparency development and maintenance. With ephrin-A2/EFNA2 may play a role in bone remodeling through regulation of osteoclastogenesis and osteoblastogenesis. Receptor tyrosine kinase which binds promiscuously membrane-bound ephrin-A family ligands residing on adjacent cells, leading to contact-dependent bidirectional signaling into neighboring cells.
EC number: EC 2.7.10.1
Class: Kinase
Synonyms: Tyrosine-protein kinase receptor ECK; Epithelial cell kinase; EphA2receptor; ECK
Gene: EPHA2
Target: Ephrin type-A receptor 2 (EPHA2)
